Organism: Homo sapiens
Source: Enrichr library COVID-19 Related Gene Sets 2021
Set type: gene sets from coronavirus studies: infection signatures, host interactors and screen hits
Resource: https://maayanlab.cloud/covid19/

Genes (467):
AAMP, ABHD12, ACD, ACSF2, ACTN4, ADCY3, AGFG2, AGR2, AHCY, AHSA1, AKAP1, AKT1, AKT2, ALDH1B1, ALDH3A1, ALDH3B1, ALDH4A1, ALDOA, ALYREF, AMBP, ANKRD1, ANKRD13B, ANLN, ANXA11, ANXA13,
AP1B1, APEH, APOH, APRT, ARFGAP2, ARFIP2, ARHGDIA, ARL6IP4, ARRB1, ARRB2, ASF1B, ATN1, ATP13A1, ATP6V0D1, ATP6V0E2, AURKB, B4GALT2, BAAT, BCAM, BCKDK, BIRC5, BRD4, BUB1B, C1QTNF6, CACNB3,
CAD, CADM4, CALM3, CAMK1, CAPN1, CAPNS1, CARM1, CBX6, CCND3, CCNF, CD151, CD320, CD70, CDAN1, CDC20, CDC45, CDC6, CDCA5, CDCA8, CDH17, CDK2, CDR2L, CDT1, CELSR2, CENPF,
CENPO, CEP128, CEP250, CFL1, CHAF1A, CHAF1B, CHD3, CHID1, CHMP6, CISD3, CIT, CIZ1, CKS1B, CLCF1, CLDN2, CLPTM1, CNOT3, CNP, CNPY3, COL4A2, CPLX2, CPNE2, CPSF1, CRIP1, CSK,
CTDNEP1, CTDSP1, CTDSPL, CUEDC1, DAB2IP, DBF4B, DBNDD1, DBNL, DCTN1, DDB2, DDRGK1, DDX11, DDX23, DDX39A, DLGAP5, DNAJC11, DNAJC30, DNM1, DNMT1, DOK4, DRAP1, DTYMK, E2F1, E2F2, EDC4,
EDF1, EEF1A2, EFHD2, EHMT2, EIF3K, ENO3, EPB41L1, EPS8L2, ERBB2, ERGIC3, ESPL1, ETS2, EXO1, EXOC7, FA2H, FAM111B, FANCA, FANCD2, FANCG, FANCI, FARSA, FDXR, FEN1, FGFR4, FKBP2,
FLII, FLNA, FN3K, FN3KRP, FOXM1, FOXP4, FRMD3, G6PC3, G6PD, GEMIN4, GFER, GGT1, GINS2, GINS4, GPI, GPRIN1, GPX2, GRB7, GRHPR, GSK3A, GSN, GSTP1, GTF3C5, GTSE1, HAUS5,
HCFC1R1, HCN2, HIP1R, HIRIP3, HJURP, HMGB2, HNF1A, HNF1B, HNRNPUL1, HR, HSPA1A, HSPA2, IFI27L1, IGFBPL1, IMPA2, IMPDH1, INCENP, INO80E, INSL4, IQGAP2, IQGAP3, ITGA11, IVNS1ABP, JMJD8, KANK2,
KAT2A, KCNJ16, KHK, KIF18B, KIF1C, KIF20A, KIF22, KIF2C, KIF4A, KIFC1, KLHL22, KNSTRN, KPNA2, KRT18, KRT8, LAMTOR2, LAS1L, LIG1, LMCD1, LMNB1, LMNB2, MANBAL, MAPK7, MATN2, MAZ,
MCAM, MCM2, MCM3, MCM4, MCM5, MCM7, MCM8, MCRS1, MELK, METTL1, METTL13, MGAT5B, MKI67, MLPH, MMP24, MOB2, MRPS34, MUC5B, MVK, MYBBP1A, MYBL2, MYH9, MYO10, MYO15B, MYO18A,
MYO19, MYO1C, MYO9B, MYRF, NAA10, NACC1, NASP, NBEAL2, NCAPD3, NCAPG2, NCAPH, NCKIPSD, NDST1, NFIC, NHSL3, NMRAL1, NOL6, NT5DC2, NTMT1, NUDT1, NUMA1, NUP188, NUP62, NUP85, OBSL1,
OGDH, PACSIN3, PADI1, PAF1, PAFAH1B3, PARM1, PASK, PCNT, PDK2, PDXK, PEF1, PELP1, PFAS, PFKFB3, PGP, PHB1, PHF19, PHLDB1, PHPT1, PI4KA, PIF1, PIK3R2, PKM, PKN3, PLCD3,
PLEKHA6, PLEKHG3, PLK1, PLK4, PLOD1, PMM1, PMVK, POC1A, POLA1, POLA2, POLD1, POLD2, POLE, POLR2A, POLR2I, POP7, PPDPF, PPIL2, PPM1G, PPP2R5D, PPP4C, PPP5C, PPRC1, PRC1, PRIM1,
PRKCSH, PROCR, PRPF6, PRPF8, PRR12, PSMB5, PSMC3, PTOV1, PTPRF, PUF60, RAB15, RAB1B, RAB5C, RABL6, RAD23A, RAD51, RAD54L, RALY, RANGAP1, RAP1GAP, RBM10, RBM14, RCC2, RECQL4, RELT,
RFC2, RFWD3, RGS3, RHBDL3, RIC8A, RNASEH2A, RNF26, RNF40, RPA1, RPS10, RRM2, RRP1, S100A4, SAC3D1, SACK1D, SAE1, SAMD11, SARS2, SART1, SCARA3, SDF4, SDHA, SEMA4G, SH3GL1, SH3GLB2,
SIPA1L3, SLC19A1, SLC25A10, SLC25A11, SLC25A29, SLC25A39, SLC29A1, SLC29A4, SLC2A4RG, SLC37A4, SLC7A5, SLCO1B1, SMARCD2, SMC1A, SNRNP70, SORBS3, SORD, SPAG5, SPDEF, SPSB2, SPTB, SRCAP, SRRM2, SRRT, SSR4,
SUV39H1, SYMPK, SYNPO, SYT13, TACC3, TAF6, TAGLN2, TBC1D10B, TBCD, TCF19, TCOF1, TERT, TF, TFCP2L1, THEM6, THRA, TICRR, TIMELESS, TK1, TKT, TLN1, TLN2, TMEM109, TMEM115, TMEM201,
TOMM40, TP53I11, TPI1, TPM2, TPX2, TRAIP, TRAP1, TRAPPC2L, TRIM28, TRIP13, TUBA1B, TUBA1C, TUBA4A, TUBB, TUBB4A, TUBB4B, TUBB6, TUBG1, TUFM, TYMS, U2AF2, UCP2, UNG, UPF1, UPK1B,
USF2, USP5, VARS2, WDR1, WDR5, WDR6, WDR62, WRAP53, XRCC1, XRCC3, ZC3H18, ZC3H7B, ZNF282, ZNF428, ZNF43, ZNF608, ZWINT

Gene set: 500 genes down-regulated by SARS-CoV-2 in A549-ACE2 cells from GSE154613 loperamide
Study: GSE154613
